Pathway: Estrogen-dependent nuclear events downstream of ESR-membrane signaling
Species: Rattus norvegicus
Database: Reactome, Enrichment Map gene sets
Identifier: 10185037
Note: members projected from human orthologs

Genes (8):
- Akt1 (AKT serine/threonine kinase 1)
- Xpo1 (exportin 1)
- Akt3 (AKT serine/threonine kinase 3)
- Uhmk1 (U2AF homology motif kinase 1)
- Mapk1 (mitogen activated protein kinase 1)
- Akt2 (AKT serine/threonine kinase 2)
- Cdkn1b (cyclin-dependent kinase inhibitor 1B)
- Foxo3 (forkhead box O3)
